peptidyl-lysine deacetylation
Escherichia coli K-12, Gene Ontology annotations

The removal of an acetyl group from an acetylated lysine residue in a peptide or protein.

Identifier: GO:0034983
Parent terms: is a protein deacetylation; is a peptidyl-lysine modification
Aspect: biological process
Evidence codes: IDA direct assay; IMP mutant phenotype

Genes annotated directly (1):
- cobB (CobB-S;protein-lysine deacetylase/desuccinylase/lipoamidase): acts upstream of or within, IDA PMID:15019790; IMP PMID:20345663; IDA PMID:29253849
